Organism: Homo sapiens
Source: Harmonizome dataset HMDB Metabolites of Enzymes
Set type: metabolite
Association: protein-metabolite associations by manual literature curation
Measurement: association by literature curation

Genes (34):
PNLIP, LIPC, CEL, PLB1, APOB, MGLL, MTTP, LIPA, DGAT2, MOGAT3, APOA4, SLC27A1, LIPE, APOA5, PNPLA3, APOC3, APOA1, PNPLA4, CPT2, APOE, LPL, MOGAT1, LIPF, CD36, P4HB,
CPT1A, LIPG, MOGAT2, PNLIPRP1, PNLIPRP2, CES1, CETP, CPT1B, DGAT1

Set: TG(22:5(4Z,7Z,10Z,13Z,16Z)/14:1(9Z)/22:6(4Z,7Z,10Z,13Z,16Z,19Z))
Link: http://www.hmdb.ca/metabolites/HMDB54971
